# CD28 dependent PI3K/Akt signaling

Organism: Homo sapiens
Source: miEAA, miRPathDB Reactome mature

microRNAs (13):
hsa-miR-125a-5p hsa-miR-126-3p hsa-miR-143-3p hsa-miR-184 hsa-miR-193a-5p hsa-miR-29a-3p hsa-miR-29b-3p hsa-miR-302b-3p hsa-miR-346 hsa-miR-422a hsa-miR-4725-5p hsa-miR-654-3p hsa-miR-708-5p
